Organism: Homo sapiens
Source: Probes & Drugs

Targets (4):
- SCN5A (sodium voltage-gated channel alpha subunit 5): biochemical pActivity 4.95; cellular pActivity 4.96
- CYP3A4 (cytochrome P450 family 3 subfamily A member 4): biochemical pActivity 6.13
- CYP2C9 (cytochrome P450 family 2 subfamily C member 9): biochemical pActivity 6.43
- SCN9A (sodium voltage-gated channel alpha subunit 9): biochemical pActivity 8.66; cellular pActivity 8.7

Compound: PD190170
